Disease: Long chain 3-hydroxyacyl-CoA dehydrogenase deficiency
Species: Homo sapiens
Database: DisGeNET, all sources
UMLS: C3711645
Class: Disease or Syndrome

Score 0.3 or more (2):
HADHA HADHB

Score below 0.1, mostly text-mined (6):
EHHADH, LPL, MT1B, MTTP, PTEN, SCO2
